Organism: Mus musculus
Source: UniBind robust binding sites
Method: ChIP-seq peaks with a well-placed motif match, within 1000 bases of a transcription start site; from most of the collection's experiments

Genes with a site, most supported first (765):
Mafg, ENSMUSG00000117359, Gm43020, Gm43661, 2210408F21Rik, Aox1, Psmd1, Zbtb37, Gas5, Gm26224, Gm22357, Gm22489, ENSMUSG00000052426, Txnrd1, Gm38560, Gm18391, Pold2, Slc22a4, Mir22, ENSMUSG00000098308, Atf1, Mir6360, Srxn1, Zswim1, Zmynd8,
Gm43774, Gclm, Vcp, Txn1, Prdx1, Rheb, Bicdl1, 4932422M17Rik, Zfand4, Gm12758, ENSMUSG00000086526, Htatip2, Trappc11, Nqo1, Ikbkg, Abcb6, Tuba4a, Gm28857, Creg1, ENSMUSG00000088246, Spta1, Cox20, ENSMUSG00000086350, Gm37800, Fbxo30,
Midn, Ptges3, Sqstm1, Ubb, ENSMUSG00000087120, Mir22hg, ENSMUSG00000083161, Slfnlnc, ENSMUSG00000082706, Pnpla8, Gm47096, Psma3, BC005537, Gm22806, Gm31219, Gm31452, Emc9, Pced1b, Snora2b, Gm49437, ENSMUSG00000116506, Abcf3, Gm15760, Pkd1, Treml4,
Nudt12, Usp14, Txnl1, Nars1, Gm50219, Ctdp1, Gm50209, Zfand5, ENSMUSG00000117964, ENSMUSG00000114235, Tubb4b, Sord, Morrbid, Lpin3, Gm16751, Oser1, ENSMUSG00000099632, Adrm1, Rpl22l1, ENSMUSG00000103827, Csf1, ENSMUSG00000084404, ENSMUSG00000087307, 1700021L23Rik, Stk40,
ENSMUSG00000087575, ENSMUSG00000084807, H6pd, Gm9768, Gm42571, Cxcl10, Gm43412, Ubc, Gm10382, Tmem209, Ssmem1, Gapdh, Gabarapl1, ENSMUSG00000097675, Cmas, Zfp790, Aldoa, Gsr, Clcn3, Psmd7, Ap1g1, Or8c9, Tbcel, Gm17749, Lrrfip2,
Pir, Dst, Gm37931, Gm28199, Ubxn4, Gm28286, Rc3h1, Mir6347, Gm7299, Gm20125, Cep57l1, Zwint, ENSMUSG00000090200, Hsp90b1, Ttc41, Gm48851, Gm47480, Tbk1, Gm36208, Cd63, Zrsr1, Gm12092, ENSMUSG00000085772, Canx, Slc36a1os,
G3bp1, Specc1, Ndel1, Pafah1b1, 4930417O22Rik, Slc4a1, Nploc4, Aspscr1, Psma6, Rnf113a2, Gtf2a1, Psmc1, Gm48771, Tmem179, Psma2, Mrpl32, H3c6, Serpinb9, Serpinb9b, Nr1d2, Ddhd1, Mir5131, ENSMUSG00000089469, Nuggc, Kctd9,
Cdca2, ENSMUSG00000114621, Kbtbd7, Gm49282, Gm22488, Tuba1c, Tmt1a, Cdc45, Ufd1, Ubxn7, Gm49771, Sod1, Gm49723, 3300005D01Rik, Tedc2, Unkl, Pxt1, Gm50244, Akap8l, Brd2, Gm50336, Flot1, Hsp90ab1, Rbm27, Gm4013,
Adnp2, Zfp407, Dpf2, Gm42067, Asah2, Fam107b, Zer1, Gm13481, Gm13590, Nfe2l2, E030042O20Rik, Fmn1, ENSMUSG00000085448, Cst7, Nsfl1c, A530013C23Rik, Gm42812, Smg5, Shc1, Rtca, Gm22322, ENSMUSG00000105671, ENSMUSG00000055216, ENSMUSG00000085558, Fam219a,
Dnai1, ENSMUSG00000073843, Plaa, Dynlt4, Btbd19, Psmb2, Efhd2, Gm29367, ENSMUSG00000085352, Chpf2, Gm42729, Gm43790, Srd5a3, ENSMUSG00000072769, Ogfod2, ENSMUSG00000085433, Asl, Trrap, ENSMUSG00000106899, Pcbp1, 1600020E01Rik, ENSMUSG00000108574, Gm16199, Gm43914, ENSMUSG00000076036,
Gm45718, Whamm, Gm44861, Gm23100, Psma1, Gm57854, B4galnt4, Cenpu, Keap1, Or8g2, Gm47271, Parp16, Gm23428, Ibtk, ENSMUSG00000103715, Gm15201, ENSMUSG00000079671, Bend6, Arid5a, Mpp4, Als2, Dnajb2, Agfg1, ENSMUSG00000093782, Vps4b,
Gm37772, Mgat5, Gm37949, Ptpn7, Ptgs2, Ptgs2os, Ptgs2os2, ENSMUSG00000079138, Rnasel, Gm37115, Gm50452, Snord78, Gm23212, Gm10522, Ly9, Gm37010, Kmo, Gm37018, Gm37177, Capn2, ENSMUSG00000094807, Spata45, Ints7, Dtl, Gm37942,
Stx11, Gm7198, Txlnb, Gm20655, Gm31992, Mical1, Scml4, ENSMUSG00000111293, ENSMUSG00000098993, Ranbp2, Gm17148, Gm47594, Dnajc12, Gm867, Dnmt3l, Med16, ENSMUSG00000095023, Timm13, ENSMUSG00000111514, ENSMUSG00000054027, Bltp3b, ENSMUSG00000089146, 1700020G17Rik, Xpot, Myl6b,
ENSMUSG00000096061, Rtn4, Acyp2, Irgm1, ENSMUSG00000093006, Gm12207, Gm12223, Atox1, ENSMUSG00000083657, Trim58, ENSMUSG00000108457, Gm12267, Kcnab3os, Or1e1, Blmh, Myo18a, Ksr1, Psmd11, Pex12, Cltc, Nme1, Nme1-nme2, Zfp652, Zfp652os, ENSMUSG00000098827,
Coasy, ENSMUSG00000088259, Pecam1, Psmd12, Arsg, Slc16a6, Cd300lb, Mfsd11, Srsf2, Tex19.1, E2f6, Slc66a3, Rsad2, Atxn7l1, ENSMUSG00000105488, 9130015A21Rik, Daam1, Gm39473, Sipa1l1, Rbm25, Ahsa1, Vipas39, ENSMUSG00000106561, Gm48585, Gm48632,
ENSMUSG00000097081, Klc1, ENSMUSG00000093765, ENSMUSG00000053499, Gm35413, Lgals8, Gm18856, Hfe, Tubb2a, Gm47150, Fars2, Lyrm4, ENSMUSG00000062282, Fgd3, Dok3, Ctla2b, Gm49392, Ctla2a, Gm49391, Ptch1, Zfp874b, ENSMUSG00000113299, Gm48819, ENSMUSG00000114522, 9330111N05Rik,
Gm4211, F2r, 5330416C01Rik, ENSMUSG00000097828, Smim15, Oxsm, Gm47794, Rpl15, Nkiras1, Mir3075, Selenok, 4933425B07Rik, Gm49319, Gm26328, Trdj1, Trdd2, Abhd4, Mir686, Gm17772, Gm16301, Spata13, Ctsb, Dmtn, Npm2, Tsc22d1,
ENSMUSG00000088971, 1700044C05Rik, Gm49031, Dock9, Dap, Gm49088, 4930413F20Rik, ENSMUSG00000115829, Gm35019, Oxr1, ENSMUSG00000099958, ENSMUSG00000115946, Slc39a4, Dmc1, Gm49553, ENSMUSG00000091492, Csdc2, Gm49173, Calcoco1, ENSMUSG00000084304, Hapstr1, ENSMUSG00000093897, Snx29, Fgd4, Ppm1f,
P2rx6, Lrrc74b, Tango2, Fetub, AU015336, Gp5, ENSMUSG00000116793, Mylk, Gm25079, Gm9968, ENSMUSG00000116999, Tomm70a, Gm9584, Rcan1, 1810053B23Rik, Cbr3, Snrpc, Gm20161, Pdxk-ps, Brd4, Zfp414, Fkbpl, Gm20461, Atf6b, Gm16181,
Treml2, Ticam1, ENSMUSG00000094158, Gm18961, Tgif1, Gm9320, Myl12a, Gm50020, Fam98a, ENSMUSG00000092979, ENSMUSG00000117415, 1700116H05Rik, ENSMUSG00000073647, Gm35232, Mib1, Impact, Mapre2, Mocos, ENSMUSG00000114511, Proc, Taf7, Rps14, Bvht, Gm22567, Gm30641,
ENSMUSG00000090451, 4930445N18Rik, Clcf1, ENSMUSG00000117873, Gm54420, Slc22a12, Gm50345, Fth1, Zfp91, Lpxn, Gm44505, 2410080I02Rik, Jak2, Taf5, ENSMUSG00000097636, Csf2ra, Gm37255, Stam, Stamos, Mrc1, Mllt10, Snhg7os, Bbln, Fbxw2, Zbtb6,
ENSMUSG00000108210, Arhgap15os, Stam2, Gm13726, Or5j3, Psmc3, Gm13778, Rag2, Elf5, Slc24a5, Dstn, Pxmp4, Norad, Rab5if, Blcap, Mmp9, Tubb1, Mrps28, ENSMUSG00000088229, C030034L19Rik, Cyp7b1, Zfp267, ENSMUSG00000105258, Slc7a11, Gm2447,
P2ry12, Arl14, ENSMUSG00000087902, Cd1d1, Lmna, Tpm3, Cdc42se1, Mllt11, Gm43554, Gm42743, H3c13, Gm20628, H2bc18, Chd1l, Gm43075, Gm43121, Gm25009, Psma5, ENSMUSG00000085102, Dph5, A930005H10Rik, Slc72a1, Gm43751, Gm43524, Ddit4l,
Gm43724, Gm32693, 4930519L02Rik, Rabggtb, ENSMUSG00000065463, Gm43400, Sdcbp, Ndufaf4, Ufl1, ENSMUSG00000087049, Mllt3, Gm49891, Pde4b, Gm12730, ENSMUSG00000083783, Nrdc, Faf1, Tal1, Mpl, ENSMUSG00000082200, Gm12939, Laptm5, Ptafr, Maco1, Ctrc,
Pik3cd, Kcnab2, Cdk14, Magi2, Gm43058, ENSMUSG00000106269, Il6, Gm42983, Gm43717, Gm42732, Mir5098, Gm20121, Pf4, Gm42714, Lin54, Aff1, Evi5, Gm42489, Rasal1, Trafd1, Gm42020, Diablo, Clip1, Gm32585, Crcp,
Ywhag, Sp110-ps2, Gm38232, Pomp, Katnal1, Gm24105, ENSMUSG00000105790, Tfec, Lncpint, Gm13862, Tbxas1, Gm42420, Trbv1, Gm38276, Snx10, 2610300M13Rik, Gadd45a, E230016M11Rik, ENSMUSG00000092746, ENSMUSG00000104690, Ptcd3, Mir7232, Mir468, ENSMUSG00000108194, Dysf,
Sfxn5, Gm44418, Kbtbd12, Ogg1, Gm15492, Gm44079, Tmem40, Hnrnpf, Ccdc77, Gm44260, Itfg2, Olr1, ENSMUSG00000107602, ENSMUSG00000108196, Gm15687, Etfrf1, ENSMUSG00000107985, Leng8, D030047H15Rik, Gm44877, Zfp418, Crxos, Gm44698, Egln2, Numbl,
ENSMUSG00000084974, Zfp36, Hcst, Gpatch1, Gm37827, 1600014C10Rik, Plekha4, Ppp1r15a, ENSMUSG00000109632, Gab2, Gm44980, Rhog, Or52k2, Trim6, Gm45614, Cln3, Apobr, ENSMUSG00000108617, Zfp771, Gm45683, Bet1l, Gm45785, Taldo1, Cd151, ENSMUSG00000073778,
Adam3, Ubxn8, ENSMUSG00000045746, Fam32a, Calr3, ENSMUSG00000093276, Gm45430, Dnajb1, Rad23a, Gm27169, Gm45640, Gm31036, Zfp821, Mlkl, Pkd1l2, Osgin1, Usp10, ENSMUSG00000092329, Tcf25, Tomm20, Casp1, 4930540M03Rik, Gm19174, Zfp426, Olfm2,
Arhgap32, Or8c14, Or8b3b, Gm47229, ENSMUSG00000099213, Sh2d7, Psma4, AY074887, Cyp1a1, 9230112J17Rik, ENSMUSG00000093759, Atosa, Gm47800, Gsta13, ENSMUSG00000111774, Me1, A330041J22Rik, Gm28586, Gm47416, Cdv3, ENSMUSG00000088955, Gm38163, Gm49209, ENSMUSG00000089718, Gadl1,
Gm47043, Gm38642, ENSMUSG00000082356, Gm47134, Uba1, Gk, Rpl13-ps5, Gm14848, Jpx, ENSMUSG00000099189, Gm14860, Phf8, Huwe1, Eif1ax, Asmt

Transcription factor: Nfe2 (nuclear factor, erythroid derived 2)
